microRNA set: FOXA3
Species: Homo sapiens
Database: miEAA, miRTarBase mature

microRNAs (1):
- hsa-miR-335-5p
